Relations of Homo sapiens CD37 in MSigDB transcription factor motif sets, through Pathway Commons

CD37 has its expression controlled by AR; ATF1; ATF3; ELF1; ELK1; ESR1; ESRRA; IRF1; PAX4; SPI1; ZEB1.